Set: abnormal germinal center b cell physiology
Species: Mus musculus (genes given as human orthologs)
Database: Harmonizome dataset MPO Gene-Phenotype Associations
Description: abnormal function of a rapidly cycling mature B cell which have downregulated IgD expression and exhibit high levels of binding by peanut agglutinin (PNA), and are involved in T-dependent immune responses; germinal center B cells are found typically in the germinal centers of lymph nodes (Mammalian Phenotype Ontology, MP_0008192)
Link: http://www.informatics.jax.org/searches/Phat.cgi?id=MP:0008192
Set type: phenotype
Association: gene-phenotype associations from phenotyping studies of knockout mice
Measurement: association by various assays depending on phenotype

Genes (7):
- CR2 (complement C3d receptor 2)
- CD28 (CD28 molecule)
- SH2D1A (SH2 domain containing 1A)
- IL21 (interleukin 21)
- MIR155 (microRNA 155)
- BCL6 (BCL6 transcription repressor)
- PKN1 (protein kinase N1)
